microRNA set: ZNF581
Species: Homo sapiens
Database: miEAA, miRTarBase mature

microRNAs (59):
- hsa-miR-548aq-3p
- hsa-miR-6781-5p
- hsa-miR-7160-5p
- hsa-let-7b-5p
- hsa-miR-940
- hsa-miR-196a-5p
- hsa-miR-548x-3p
- hsa-miR-6796-5p
- hsa-miR-485-5p
- hsa-miR-548am-3p
- hsa-miR-548c-3p
- hsa-miR-6884-5p
- hsa-miR-24-3p
- hsa-miR-6759-5p
- hsa-miR-548ae-3p
- hsa-miR-4746-3p
- hsa-miR-302a-5p
- hsa-miR-650
- hsa-miR-1256
- hsa-miR-2113
- hsa-miR-1537-3p
- hsa-miR-5010-3p
- hsa-miR-1827
- hsa-miR-5690
- hsa-miR-6499-5p
- hsa-miR-3612
- hsa-miR-320b
- hsa-miR-6840-3p
- hsa-miR-4524b-3p
- hsa-miR-4655-5p
- hsa-miR-4695-5p
- hsa-miR-4265
- hsa-miR-4768-3p
- hsa-miR-4722-5p
- hsa-miR-548j-3p
- hsa-miR-6877-5p
- hsa-miR-548aj-3p
- hsa-miR-3929
- hsa-miR-4433a-3p
- hsa-miR-6893-5p
- hsa-miR-4649-3p
- hsa-miR-7977
- hsa-miR-665
- hsa-miR-4284
- hsa-miR-5582-3p
- hsa-miR-6808-5p
- hsa-miR-3664-3p
- hsa-miR-5693
- hsa-miR-3613-3p
- hsa-miR-5705
- hsa-miR-4733-5p
- hsa-miR-4296
- hsa-miR-512-5p
- hsa-miR-510-5p
- hsa-miR-4668-5p
- hsa-miR-4478
- hsa-miR-4322
- hsa-miR-548ah-3p
- hsa-let-7c-5p
